positive regulation of substrate adhesion-dependent cell spreading
Bos taurus, Gene Ontology annotations

Any process that activates or increases the frequency, rate or extent of substrate adhesion-dependent cell spreading.

Identifier: GO:1900026
Synonyms: positive regulation of cell spreading during cell substrate adhesion; positive regulation of substrate adhesion dependent cell spreading; up regulation of cell spreading during cell substrate adhesion; up regulation of substrate adhesion dependent cell spreading
Parent terms: is a positive regulation of cell-substrate adhesion; is a regulation of substrate adhesion-dependent cell spreading
Regulates: positively regulates substrate adhesion-dependent cell spreading
Aspect: biological process
Evidence codes: IEA electronic annotation; ISS sequence or structural similarity

Genes annotated directly (4):
- CIB1 (calcium and integrin binding 1): involved in, ISS; IEA
- CDC42 (cell division cycle 42): involved in, ISS
- MYOC (myocilin): involved in, ISS
- C1QBP (complement C1q binding protein): involved in, ISS; IEA

Genes annotated directly: involved in, IEA (15):
GSK3B, CRKL, S100A10, RREB1, NRP1, RAC1, ILK, TESK1, APOA1, P4HB, NEDD9, DOCK5, OLFM4, ABL1, UNC13D
